Disease: familial febrile seizures 8
Species: Xenopus tropicalis
Database: Alliance of Genome Resources disease annotations
Description: A familial febrile seizures that has material basis in heterozygous mutation in the GABRG2 gene on chromosome 5q34.
Identifier: DOID:0111298
Synonyms: familial febrile convulsions 8; FEB8; GEFS+3 familial febrile seizures 8
Parent terms: is a familial febrile seizures
Evidence codes: IEA electronic annotation

Associated genes (1):
- gabrg2 (gamma-aminobutyric acid (GABA) A receptor, gamma 2): implicated via orthology, IEA based on GABRG2 (Hsa)
